Organism: Homo sapiens
Source: Enrichr library Jensen DISEASES
Set type: genes associated with a disease
Resource: http://diseases.jensenlab.org/

Genes (43):
- ARVCF (ARVCF delta catenin family member)
- ATP6V1E1 (ATPase H+ transporting V1 subunit E1)
- C11orf58 (chromosome 11 open reading frame 58)
- CDC45 (cell division cycle 45)
- CECR2 (CECR2 histone acetyl-lysine reader)
- CECR7 (cat eye syndrome chromosome region, candidate 7)
- CFC1 (cryptic, EGF-CFC family member 1)
- CLTCL1 (clathrin heavy chain like 1)
- COMT (catechol-O-methyltransferase)
- CRKL (CRK like proto-oncogene, adaptor protein)
- CYP26C1 (cytochrome P450 family 26 subfamily C member 1)
- DAO (D-amino acid oxidase)
- DGCR2 (DiGeorge syndrome critical region gene 2)
- DGCR6 (DiGeorge syndrome critical region gene 6)
- DGCR6L (DiGeorge syndrome critical region gene 6 like)
- DGCR8 (DGCR8 microprocessor complex subunit)
- ESS2 (ess-2 spliceosome associated protein)
- FGF8 (fibroblast growth factor 8)
- GBX2 (gastrulation brain homeobox 2)
- GNB1L (G protein subunit beta 1 like)
- GSC2 (goosecoid homeobox 2)
- HIRA (histone cell cycle regulator)
- MED15 (mediator complex subunit 15)
- MFAP4 (microfibril associated protein 4)
- MRPL40 (mitochondrial ribosomal protein L40)
- NANOGP1 (Nanog homeobox pseudogene 1)
- NKX2-6 (NK2 homeobox 6)
- PI4KA (phosphatidylinositol 4-kinase alpha)
- PRINS (psoriasis associated non-protein coding RNA induced by stress)
- PRODH (proline dehydrogenase 1)
- PRODH2 (proline dehydrogenase 2)
- RANBP1 (RAN binding protein 1)
- RIPPLY3 (ripply transcriptional repressor 3)
- SEPTIN5 (septin 5)
- SLC25A1 (solute carrier family 25 member 1)
- SMCP (sperm mitochondria associated cysteine rich protein)
- SNAP29 (synaptosome associated protein 29)
- SRCAP (Snf2 related CREBBP activator protein)
- TBX1 (T-box transcription factor 1)
- TSSK1B (testis specific serine kinase 1B)
- UFD1 (ubiquitin recognition factor in ER associated degradation 1)
- ZDHHC8 (zDHHC palmitoyltransferase 8)
- ZNF74 (zinc finger protein 74)

Set: Velocardiofacial syndrome
